Dissecting Aneurysm Of The Thoracic Aorta
Homo sapiens, Harmonizome dataset DisGeNET Gene-Disease Associations

Link: https://www.disgenet.org/browser/0/1/0/C0729233
Set type: disease
Association: gene-disease associations curated from genetic association studies
Measurement: genetic association by data aggregation from genome-wide association and other genetic association studies

Genes (52):
PFN1 VEGFA ALK MAEL SLC6A8 AGT MMP9 SDHD MYCN CA2 TRAP1 STS TP63 GLA SMN1 EGFR FBN1 SMN2 DAO TP53 SPINK4 MMP2 WNT5A MTOR TIMP3
TGFB3 IL10 SLC39A13 CTSK IL33 CST3 ICAM1 CALR CD38 NOS3 AR SMUG1 ZIC3 BEST1 EFEMP1 CCL3 PLAT DMD IL1B APOE CD274 CTSL FHIT CALCR CD6
ELN SLC25A20
